Organism: Homo sapiens
Source: miEAA, GO Annotations indirect mature

microRNAs (19):
hsa-miR-1292-3p, hsa-miR-1471, hsa-miR-147a, hsa-miR-1913, hsa-miR-223-5p, hsa-miR-297, hsa-miR-324-3p, hsa-miR-335-5p, hsa-miR-4313, hsa-miR-4781-3p, hsa-miR-548az-5p, hsa-miR-548t-5p, hsa-miR-567, hsa-miR-595, hsa-miR-6818-5p, hsa-miR-6867-5p, hsa-miR-6882-3p, hsa-miR-6887-3p, hsa-miR-7108-3p

microRNA set: epithelial-mesenchymal signaling involved in prostate gland development (GO:0060738)
